Experimental Autoimmune Uveitis
Homo sapiens, Rat Genome Database disease ontology annotations

An experimental animal model used for the study of uveitis. It is commonly induced with interphotoreceptor retinoid-binding protein (IRBP) (relapsing EAU) or retinal S-Antigen (monophasic EAU).

Identifier: DOID:9005647
Parent terms: is a uveitis; is a autoimmune disease; is a Animal Disease Models
Child terms with annotated genes: Experimental Autoimmune Uveoretinitis (13)
Evidence codes: IDA direct assay; IMP mutant phenotype; ISO sequence orthology

Genes annotated directly (19):
- CCL2 (C-C motif chemokine ligand 2): ISO PMID:15109911
- CCR2 (C-C motif chemokine receptor 2): ISO PMID:24736166
- CTLA4 (cytotoxic T-lymphocyte associated protein 4): IMP PMID:11481266; ISO PMID:14528321
- CX3CL1 (C-X3-C motif chemokine ligand 1): ISO PMID:16030495
- CX3CR1 (C-X3-C motif chemokine receptor 1): ISO PMID:16030495; ISO PMID:19689733
- DLL4 (delta like canonical Notch ligand 4): disease progression, ISO PMID:31209505
- FAS (Fas cell surface death receptor): susceptibility, ISO PMID:11067900
- HLA-B (major histocompatibility complex, class I, B): treatment, IDA PMID:15681796; IDA PMID:9232451
- ICAM1 (intercellular adhesion molecule 1): treatment, ISO PMID:8100190
- IL10 (interleukin 10): ISO PMID:18390724 | disease progression, ISO PMID:31209505 | treatment, ISO PMID:16043105; ISO PMID:18495789
- IL17A (interleukin 17A): ISO PMID:21686325; ISO PMID:24117055 | treatment, ISO PMID:23626769
- IL1RN (interleukin 1 receptor antagonist): IDA PMID:16009838
- MMP1 (matrix metallopeptidase 1): onset, ISO PMID:19755419
- NOTCH1 (notch receptor 1): disease progression, ISO PMID:31209505
- RPE65 (retinoid isomerohydrolase RPE65): IDA PMID:16109648
- SELL (selectin L): ISO PMID:7690324
- SOCS1 (suppressor of cytokine signaling 1): ameliorates, ISO PMID:24993154
- STAT3 (signal transducer and activator of transcription 3): treatment, ISO PMID:22238646
- TLR4 (toll like receptor 4): ISO PMID:20207969

Shown not to apply (1):
- CCR2 : no association, ISO PMID:19357362

Further genes annotated to more specific terms (8):
CD40LG IL4 C3 IL2 ACE2 CFB TNFRSF1A IFNG
